Organism: Saccharomyces cerevisiae S288C
Source: Gene Ontology annotations
Aspect: biological process
Evidence codes: IBA biological aspect of ancestor; IDA direct assay; IEA electronic annotation

Genes annotated directly (2):
- MSY1 (tyrosine--tRNA ligase MSY1): involved in, IEA
- TYS1 (tyrosine--tRNA ligase TYS1): involved in, IDA PMID:782885; IDA PMID:8509419; IEA; IBA

GO term: tyrosyl-tRNA aminoacylation
The process of coupling tyrosine to tyrosyl-tRNA, catalyzed by tyrosyl-tRNA synthetase. The tyrosyl-tRNA synthetase is a class-I synthetase. The activated amino acid is transferred to the 2'-OH group of a tyrosine-accetping tRNA. The 2'-O-aminoacyl-tRNA will ultimately migrate to the 3' position via transesterification.
Identifier: GO:0006437
Parent terms: is a tRNA aminoacylation for protein translation
Child terms with annotated genes: mitochondrial tyrosyl-tRNA aminoacylation (1)
